Organism: Xenopus tropicalis
Source: Gene Ontology annotations
Aspect: molecular function
Evidence codes: IBA biological aspect of ancestor

Genes annotated directly: enables, IBA (5):
csde1, elavl2, elavl3, elavl4, sh3bgrl

Further genes annotated to more specific terms (14):
- zfp36l1 (ZFP36 ring finger protein-like 1)
- zfp36l2l.2 (ZFP36 ring finger protein like 2 like gene 2)
- c1qbp (complement component 1, q subcomponent binding protein)
- ythdf2 (YTH N6-methyladenosine RNA binding protein F2)
- alyref (Aly/REF export factor)
- zfp36 (ZFP36 ring finger protein)
- ythdc2 (YTH N6-methyladenosine RNA binding protein C2)
- ythdf3 (YTH N6-methyladenosine RNA binding protein F3)
- zfp36l2l (ZFP36 ring finger protein like 2 like gene 1)
- ythdf1 (YTH N6-methyladenosine RNA binding protein F1)
- ythdc1 (YTH N6-methyladenosine RNA binding protein C1)
- zfp36l2 (ZFP36 ring finger protein-like 2)
- XB5726464 (provisional ortholog of ZFP36 ring finger protein like 1)
- fmr1 (fragile X messenger ribonucleoprotein 1)

GO term: protein-RNA adaptor activity
The binding activity of a protein that brings together another protein and an RNA, permitting those molecules to function in a coordinated way.
Identifier: GO:0140517
Parent terms: is a protein-macromolecule adaptor activity
Child terms with annotated genes: C5-methylcytidine-containing RNA reader activity (2); protein-RNA sequence-specific adaptor activity (6); N6-methyladenosine-containing RNA reader activity (6)
